MCM2 (Saccharomyces cerevisiae): relations recorded in curated interaction databases

MCM2 interacts with ADH1 (BioGRID) [PMID 25172955]; CCT3 (IntAct) [PMID 19536198]; CDC21 (IntAct/BioGRID) [PMID 11694596, 12480933, 16093348, 18719252, 19661920, 19896182 and 16 more]; CDC45 (IntAct/BioGRID) [PMID 9554851, 10757793, 15755447, 17018296, 17167415, 19496828 and 13 more]; CDC6 (IntAct/BioGRID) [PMID 11121019, 11237870, 23603117, 23851460, 24234446]; CDC7 (BioGRID) [PMID 9407029, 10373538, 10508166, 10964916, 19270162, 19692334 and 8 more]; CHL1 (BioGRID) [PMID 20980819]; DBF4 (BioGRID) [PMID 9407029, 16107698, 19692334, 20436286, 23499444, 23549044]; DEF1 (BioGRID) [PMID 25172955]; ENO2 (BioGRID) [PMID 25172955]; HAP2 (IntAct) [PMID 21179020]; HAT1 (BioGRID) [PMID 11805826]; MCM10 (IntAct/BioGRID) [PMID 9154825, 19917723, 22433841, 26686640, 26719337, 27751725 and 2 more]; MCM3 (IntAct/BioGRID) [PMID 8756666, 12200430, 12480933, 16093348, 19896182, 19910535 and 10 more]; MCM5 (IntAct/BioGRID) [PMID 8756666, 12480933, 16093348, 18660534, 19106085, 19896182 and 11 more]; MCM6 (IntAct/BioGRID) [PMID 12480933, 16093348, 18662997, 19896182, 19910535, 22250202 and 12 more]; MCM7 (IntAct/BioGRID) [PMID 12480933, 16093348, 17895243, 19896182, 19910535, 23851460 and 4 more]; MKS1 (IntAct) [PMID 16429126]; MRC1 (IntAct/BioGRID) [PMID 15755447, 18851837, 19620285, 25870112]; NAB2 (BioGRID) [PMID 19840948]; ORC1 (IntAct/BioGRID) [PMID 22045335, 23851460]; ORC2 (IntAct/BioGRID) [PMID 19934224, 23851460]; ORC3 (IntAct/BioGRID) [PMID 9407030, 23603117, 23851460]; ORC4 (IntAct/BioGRID) [PMID 23851460]; ORC5 (IntAct/BioGRID) [PMID 9407030, 23603117, 23851460, 24234446].
MCM2 interacts with ORC6 (IntAct/BioGRID) [PMID 23851460, 28191893]; RPL10 (IntAct) [PMID 16429126]; SSA1 (IntAct/BioGRID) [PMID 19536198]; SSA2 (IntAct/BioGRID) [PMID 19536198, 25172955]; TIF1 (IntAct) [PMID 16429126]; TPS2 (IntAct/BioGRID) [PMID 11805826, 16429126].
MCM2 is in a complex with CDC21 (IntAct) [PMID 14681455, 15108800, 15928711]; MCM3 (IntAct) [PMID 14681455, 15108800, 15928711]; MCM5 (IntAct) [PMID 14681455, 15108800, 15928711]; MCM6 (IntAct) [PMID 14681455, 15108800, 15928711]; MCM7 (IntAct) [PMID 14681455, 15108800, 15928711].